Signature: StemCell_Wagner04_20genes
Species: Homo sapiens
Database: GeneSigDB
Description: Table 1. Genes overexpressed in common human carcinomas
Tissue: Stem Cell
Study organism: Human
Platform: affy_HG-U95A
Source paper: PMID 15208666, Table11

Genes (17):
- UBE2C (ubiquitin conjugating enzyme E2 C)
- H2AX (H2A.X variant histone)
- FEN1 (flap structure-specific endonuclease 1)
- CRABP2 (cellular retinoic acid binding protein 2)
- CCNB2 (cyclin B2)
- TOP2A (DNA topoisomerase II alpha)
- CENPF (centromere protein F)
- AURKA (aurora kinase A)
- MAGEA3 (MAGE family member A3)
- CCNB1 (cyclin B1)
- SLC7A5 (solute carrier family 7 member 5)
- TPX2 (TPX2 microtubule nucleation factor)
- CKS2 (CDC28 protein kinase regulatory subunit 2)
- NMU (neuromedin U)
- PSMB8 (proteasome 20S subunit beta 8)
- SERPINB5 (serpin family B member 5)
- PCLAF (PCNA clamp associated factor)
